Organism: Homo sapiens
Source: Orphanet rare diseases and associated genes

Associated genes (1):
- RAI1 (retinoic acid induced 1): disease-causing germline mutation(s), PMID:20301487

Disease: Smith-Magenis syndrome
A rare, genetic, neurodevelopmental disorder characterized by cognitive impairment of variable severity, behavioral abnormalities, and sleep disturbance. Patients present with distinctive physical features and a wide range of malformations (e.g. cardiac, renal).
Identifier: ORPHA:819
Parent terms: is a Syndromic obesity; is a Partial deletion of the short arm of chromosome 17 syndrome; is a Multiple congenital anomalies/dysmorphic syndrome-intellectual disability; is a Rare disease with autism; is a Genetic multiple congenital anomalies/dysmorphic syndrome-intellectual disability
